GO term: organic acid:sodium symporter activity
Species: Gallus gallus
Database: Gene Ontology annotations
Description: Enables the transfer of a solute or solutes from one side of a membrane to the other according to the reaction: organic acid(out) + Na+(out) = organic acid(in) + Na+(in).
Identifier: GO:0005343
Parent terms: is a solute:sodium symporter activity
Child terms with annotated genes: proline:sodium symporter activity (3); gamma-aminobutyric acid:sodium:chloride symporter activity (6); taurine:sodium symporter activity (3); bile acid:sodium symporter activity (3); L-ascorbate:sodium symporter activity (1); glycine:sodium symporter activity (2); alanine:sodium symporter activity (2); branched-chain amino acid:sodium symporter activity (2); sodium:dicarboxylate symporter activity (7); monocarboxylate:sodium symporter activity (2)
Aspect: molecular function
Evidence codes: IBA biological aspect of ancestor; IEA electronic annotation

Genes annotated directly (4):
- SLC13A5 (solute carrier family 13 member 5): enables, IEA
- SLC5A12 (solute carrier family 5 member 12): enables, IBA
- SLC5A5 (solute carrier family 5 member 5): enables, IBA
- SLC5A8 (solute carrier family 5 member 8): enables, IBA; IEA

Further genes annotated to more specific terms (23):
LOC428322, SLC10A1, SLC10A2, SLC10A4, SLC13A2, SLC1A1, SLC1A2, SLC1A3, SLC1A7, SLC23A1, SLC38A2, SLC38A4, SLC5A6, SLC6A1, SLC6A11, SLC6A12, SLC6A13, SLC6A14, SLC6A15, SLC6A20, SLC6A6, SLC6A8, SLC6A9
